Organism: Homo sapiens
Source: Harmonizome dataset DisGeNET Gene-Phenotype Associations
Set type: phenotype
Association: gene-phenotype associations curated from genetic association studies
Measurement: genetic association by data aggregation from genome-wide association and other genetic association studies

Genes (102):
ABAT ABCB1 ABCC2 ACAT1 ACHE ADCYAP1 ADORA2A ADRA1B AGT ALAD ALPL APEX1 APOE ATP7A BCHE BDNF CAT CCK CDKL5 CHAT CHRM1 CHRNA3 CHRNA4 CHRNA5 CHRNA7
CHRNB4 CLU CNNM2 CNR1 CRH CYP11A1 DRD1 DRD2 DRD3 FAAH FGF2 FOS FOXG1 GABRA5 GAD2 GAMT GHRL GNB3 GRIK1 HCN1 HTR1A HTR1B IDH2 IFNB1 IL1B
IL6 IMPA1 INS KCNA2 KCNJ11 KCNQ2 LEP LETM1 MECP2 MIB1 MPDZ MT3 NGF NGFR NOS1 NOS2 NPY NRP2 OPRK1 OPRM1 OXT PAM PDYN PIGM PLPPR1
PNKP POLG POMC PRKCD PTGS2 PVALB RBFOX1 REST SIGMAR1 SLC12A5 SLC17A7 SLC1A1 SLC2A1 SLC30A1 SLC6A1 SLC6A2 SLC8A1 SLC8A3 SOD2 SST SSTR2 SYN2 TBCD TCF4 TRH
TSC1 TSC2

Set: Non-Epileptic Convulsion
Link: https://www.disgenet.org/browser/0/1/0/C0751056
